# hyperexcitability

Organism: Homo sapiens
Source: Harmonizome dataset GeneRIF Biological Term Annotations
Set type: biological term
Association: gene-biological term associations from literature-supported statements describing functions of genes
Measurement: association by literature curation

Genes (26):
APOE, APP, C9orf72, CLCN1, CLCN2, CNTNAP2, DLG3, DPP6, GABBR1, GABRA1, GABRB1, GABRB2, GABRB3, GLRA1, GRIN1, GRIN2A, GRIN2B, KCNA2, KCNQ2, MTOR, SCN1B, SCN2A, SCN3A, SCN4A, SCN9A,
SLC1A3
